primary hypoalphalipoproteinemia 2
Danio rerio, Alliance of Genome Resources disease annotations

A hypolipoproteinemia that is characterized by dysfunctional apoA-I production, resulting in undetectable levels of apoA-I in serum and in markedly low levels of serum high density lipoprotein cholesterol, is generally an autosomal recessive disorder associated with extensive atherosclerosis, xanthomas, and corneal opacities, and that has material basis in homozygous, compound heterozygous, or heterozygous mutation in the APOA1 gene on chromosome 11q23.

Identifier: DOID:0080958
Synonyms: APOA1 Deficiency; APOA1-RELATED CONDITION; apolipoprotein A-I deficiency; CORNEAL CLOUDING DUE TO APOLIPOPROTEIN A-I DEFICIENCY; deficiency of apolipoprotein A-I
Parent terms: is a apolipoprotein C-III deficiency; is a Hypoalphalipoproteinemias
Evidence codes: IEA electronic annotation

Associated genes (2):
- apoa1a (apolipoprotein A1a): implicated via orthology, IEA based on APOA1 (Hsa)
- apoa1b (apolipoprotein A1b): implicated via orthology, IEA based on APOA1 (Hsa)
